Compounds and their targets, Probes & Drugs
Organism: Homo sapiens

PD168736: REP (covalent; biochemical pActivity 7.29)
PD224990: REP (covalent; biochemical pActivity 7.31)
PD234964: REP (covalent; biochemical pActivity 7.31; cellular pActivity 7.31)
PD168796: REP (covalent; biochemical pActivity 7.33)
Analog of PF-835231: REP (covalent; biochemical pActivity 7.42)
PD235497: REP (covalent; biochemical pActivity 7.43)
PD234909: REP (covalent; biochemical pActivity 7.46)
PD224726: REP (covalent; biochemical pActivity 7.48)
example 4 [WO2017114509]: REP (covalent; biochemical pActivity 7.52)
PD235289: REP (covalent; biochemical pActivity 7.52)
PD235287: REP (covalent; biochemical pActivity 7.59)
PD234997: REP (covalent; biochemical pActivity 7.59; cellular pActivity 7.58)
PD224994: REP (covalent; biochemical pActivity 7.62)
PD224354: REP (covalent; biochemical pActivity 7.64)
PD234978: REP (covalent; biochemical pActivity 7.64; cellular pActivity 7.64)
PD224712: REP (covalent; biochemical pActivity 7.66)
PD224728: REP (covalent; biochemical pActivity 7.66)
PD235155: REP (covalent; biochemical pActivity 7.66)
PD234923: REP (covalent; biochemical pActivity 7.69)
PD168728: REP (covalent; biochemical pActivity 7.7)
PD168732: REP (covalent; biochemical pActivity 7.7)
PD224714: REP (covalent; biochemical pActivity 7.7)
PD234948: REP (covalent; biochemical pActivity 7.72; cellular pActivity 7.72)
PD224358: REP (covalent; biochemical pActivity 7.74)
PD234916: REP (covalent; biochemical pActivity 7.74)
PD234918: REP (covalent; biochemical pActivity 7.81)
PD235165: REP (covalent; biochemical pActivity 7.81)
PD168794: REP (covalent; biochemical pActivity 7.82)
YH-6: REP (covalent; biochemical pActivity 7.84)
PD234922: REP (covalent; biochemical pActivity 7.84)
compound 15m [PMID: 34242027]: REP (covalent; biochemical pActivity 7.85)
PD224996: REP (covalent; biochemical pActivity 7.85)
PD224992: REP (covalent; biochemical pActivity 7.86)
PD234921: REP (covalent; biochemical pActivity 7.86)
PD224352: REP (covalent; biochemical pActivity 7.88)
UAWJ248: REP (covalent; biochemical pActivity 7.89)
PD224716: REP (covalent; biochemical pActivity 7.89)
PD234960: REP (covalent; biochemical pActivity 7.8; cellular pActivity 7.8)
PD234913: REP (covalent; biochemical pActivity 7.9)
PD234950: REP (covalent; biochemical pActivity 7.96; cellular pActivity 7.96)
